Organism: Mus musculus
Source: MSigDB 2026.2.Mm, Mammalian Phenotype Ontology

Members (89):
- 1700016H13Rik (RIKEN cDNA 1700016H13 gene)
- Ache (acetylcholinesterase)
- Agpat2 (1-acylglycerol-3-phosphate O-acyltransferase 2)
- Agtr2 (angiotensin II receptor, type 2)
- Alox8 (arachidonate 8-lipoxygenase)
- Angptl6 (angiopoietin-like 6)
- Atox1 (antioxidant 1 copper chaperone)
- C2cd5 (C2 calcium-dependent domain containing 5)
- Caskin1 (CASK interacting protein 1)
- Cav1 (caveolin 1, caveolae protein)
- Ces1c (carboxylesterase 1C)
- Chrm3 (cholinergic receptor, muscarinic 3, cardiac)
- Chrna4 (cholinergic receptor, nicotinic, alpha polypeptide 4)
- Ckap5 (cytoskeleton associated protein 5)
- Clic5 (chloride intracellular channel 5)
- Cspg4 (chondroitin sulfate proteoglycan 4)
- Cyp1a2 (cytochrome P450, family 1, subfamily a, polypeptide 2)
- Dgat2 (diacylglycerol O-acyltransferase 2)
- Drd2 (dopamine receptor D2)
- Dusp1 (dual specificity phosphatase 1)
- Edn2 (endothelin 2)
- Faah (fatty acid amide hydrolase)
- Fcer2a (Fc receptor, IgE, low affinity II, alpha polypeptide)
- Ffar3 (free fatty acid receptor 3)
- Fgf21 (fibroblast growth factor 21)
- Flnc (filamin C, gamma)
- Gadd45g (growth arrest and DNA-damage-inducible 45 gamma)
- Ghr (growth hormone receptor)
- Ghrl (ghrelin)
- Gm26330 (predicted gene, 26330)
- Gpr45 (G protein-coupled receptor 45)
- Grk5 (G protein-coupled receptor kinase 5)
- Gtf2ird1 (general transcription factor II I repeat domain-containing 1)
- Hilpda (hypoxia inducible lipid droplet associated)
- Hrh3 (histamine receptor H3)
- Hspa1b (heat shock protein family A (Hsp70) member 1B)
- Idua (iduronidase, alpha-L)
- Ighg1 (immunoglobulin heavy constant gamma 1 (G1m marker))
- Impact (impact, RWD domain protein)
- Kcnab2 (potassium voltage-gated channel, shaker-related subfamily, beta member 2)
- Kl (klotho)
- Lep (leptin)
- Lepr (leptin receptor)
- Letmd1 (LETM1 domain containing 1)
- Lmna (lamin A)
- Mecp2 (methyl CpG binding protein 2)
- Mlxipl (MLX interacting protein-like)
- Mpzl3 (myelin protein zero-like 3)
- N4bp1 (NEDD4 binding protein 1)
- Ncoa3 (nuclear receptor coactivator 3)
- Ncor2 (nuclear receptor co-repressor 2)
- Ndufs4 (NADH:ubiquinone oxidoreductase core subunit S4)
- Nhlh2 (nescient helix loop helix 2)
- Nlrc3 (NLR family, CARD domain containing 3)
- Nos3 (nitric oxide synthase 3, endothelial cell)
- Nr1h4 (nuclear receptor subfamily 1, group H, member 4)
- Ntsr1 (neurotensin receptor 1)
- Oma1 (OMA1 zinc metallopeptidase)
- Opa3 (optic atrophy 3)
- Opn3 (opsin 3)
- Pdyn (prodynorphin)
- Plac8 (placenta-specific 8)
- Pnpla7 (patatin-like phospholipase domain containing 7)
- Pnpla8 (patatin-like phospholipase domain containing 8)
- Pparg (peroxisome proliferator activated receptor gamma)
- Prf1 (perforin 1 (pore forming protein))
- Prkg1 (protein kinase, cGMP-dependent, type I)
- Prkn (parkin RBR E3 ubiquitin protein ligase)
- Prlh (prolactin releasing hormone)
- Prlr (prolactin receptor)
- Prokr1 (prokineticin receptor 1)
- Prokr2 (prokineticin receptor 2)
- Pth2r (parathyroid hormone 2 receptor)
- Ptma (prothymosin alpha)
- Rab27a (RAB27A, member RAS oncogene family)
- Rrp1 (ribosomal RNA processing 1)
- Scg5 (secretogranin V)
- Selenov (selenoprotein V)
- Slc18a2 (solute carrier family 18 (vesicular monoamine), member 2)
- Slc6a2 (solute carrier family 6 (neurotransmitter transporter, noradrenalin), member 2)
- Sln (sarcolipin)
- Sod2 (superoxide dismutase 2, mitochondrial)
- Stat6 (signal transducer and activator of transcription 6)
- Stx11 (syntaxin 11)
- Thra (thyroid hormone receptor alpha)
- Tk2 (thymidine kinase 2, mitochondrial)
- Tlr4 (toll-like receptor 4)
- Umod (uromodulin)
- Zscan10 (zinc finger and SCAN domain containing 10)

Gene list: MP_DECREASED_BODY_TEMPERATURE
less than the level of heat natural to a living being
Exact source: MP:0005534
